# BIOCARTA_FLUMAZENIL_PATHWAY

Organism: Homo sapiens
Source: MSigDB 2026.2.Hs, BioCarta pathways

Cardiac Protection Against ROS

Members (9):
GABRA1 GABRA2 GABRA3 GABRA4 GABRA5 GABRA6 GPX1 PRKCE SOD1
